# adenylate cyclase-modulating G-protein coupled receptor signaling pathway (GO:0007188)

Organism: Caenorhabditis elegans
Source: WormEnrichr library Coexpression Predicted GO Biological Process 2018
Set type: genes predicted for the term from their co-expression with genes already linked to it

Genes (200):
aat-5 abts-3 acr-19 acy-1 acy-2 aex-3 aex-6 amt-3 avr-14 bug-1 cab-1 cal-4 camt-1 cat-1 ccb-1 cccp-1 cdk-14 cdka-1 ceh-18 ceh-24 cfi-1 cha-1 che-12 cho-1 cka-2
ckk-1 ckr-2 clip-1 cmk-1 cpna-4 cpna-5 cwp-5 daf-37 daf-5 dgk-1 dlk-1 dop-1 dop-2 dop-3 dop-5 dyc-1 dyn-1 eat-4 egl-10 egl-19 egl-2 egl-21 egl-36 egl-47 egl-8
F10E7.9 F21D12.3 F54C9.7 flp-1 flp-18 flp-7 flp-9 frm-3 gar-1 gar-2 gar-3 gbb-1 gbb-2 gcy-15 glc-3 glc-4 glr-1 glr-5 gnrr-4 gpa-2 gpa-3 gpa-7 gpcp-1 hif-1 hlh-30
ida-1 irk-1 jnk-1 jph-1 K09E9.4 kcc-2 kcnl-2 kin-1 kin-2 kin-29 klu-1 klu-2 kvs-1 lad-2 lgc-30 lgc-38 lgc-39 lgc-41 lgc-46 lgc-50 lgc-56 lgc-57 lgc-58 lin-14 lite-1
lron-14 M03C11.1 madd-4 marc-5 mec-1 mec-18 mec-2 mec-4 mec-7 mec-9 mef-2 mgl-2 mgl-3 mod-1 nac-3 nca-2 ncx-4 nhr-6 nlp-1 nlp-14 npr-16 npr-18 npr-27 npr-28 npr-3
odr-3 olrn-1 pde-1 pde-3 pde-4 pdfr-1 plc-1 ptl-1 ptp-3 qui-1 rab-3 rab-37 rbf-1 rga-6 rimb-1 sad-1 saeg-1 sbt-1 scd-2 sem-4 ser-2 ser-3 slo-1 slo-2 snet-1
sng-1 snn-1 snt-1 snt-3 snt-4 snt-7 sol-1 sta-1 sulp-1 syd-1 tag-180 tax-6 tbc-16 tbc-8 tmc-1 tom-1 tpa-1 trk-1 trp-1 trp-2 twk-17 twk-29 twk-43 twk-7 tyra-3
ubc-17 ubc-21 unc-10 unc-103 unc-104 unc-13 unc-14 unc-17 unc-18 unc-2 unc-25 unc-31 unc-36 unc-41 unc-43 unc-47 unc-49 unc-58 unc-64 unc-7 unc-73 unc-77 unc-79 unc-80 unc-9
